Organism: Homo sapiens
Source: Harmonizome dataset DISEASES Text-mining Gene-Disease Association Evidence Scores
Set type: disease
Association: gene-disease associations from automated text-mining of biomedical literature
Measurement: association by text-mining

Genes (61):
- MRPL58 (mitochondrial ribosomal protein L58)
- PYGO1 (pygopus family PHD finger 1)
- ST8SIA2 (ST8 alpha-N-acetyl-neuraminide alpha-2,8-sialyltransferase 2)
- LTF (lactotransferrin)
- RNF112 (ring finger protein 112)
- CD79A (CD79a molecule)
- SH2D3A (SH2 domain containing 3A)
- SH2D3C (SH2 domain containing 3C)
- LCT (lactase)
- MME (membrane metalloendopeptidase)
- STX2 (syntaxin 2)
- STX1A (syntaxin 1A)
- ZNF185 (zinc finger protein 185 with LIM domain)
- SEMG1 (semenogelin 1)
- USE1 (unconventional SNARE in the ER 1)
- PRELP (proline and arginine rich end leucine rich repeat protein)
- PARP14 (poly(ADP-ribose) polymerase family member 14)
- CASD1 (CAS1 domain sialic acid O acetyltransferase 1)
- C1QTNF12 (C1q and TNF related 12)
- NHERF2 (NHERF family PDZ scaffold protein 2)
- TTK (TTK protein kinase)
- PER2 (period circadian regulator 2)
- MYO9B (myosin IXB)
- CD4 (CD4 molecule)
- PDGFB (platelet derived growth factor subunit B)
- PPT2 (palmitoyl-protein thioesterase 2)
- GUCY2C (guanylate cyclase 2C)
- LTB (lymphotoxin beta)
- CFP (complement factor properdin)
- PER1 (period circadian regulator 1)
- WDFY2 (WD repeat and FYVE domain containing 2)
- CUTA (cutA divalent cation tolerance homolog)
- SLC9A3 (solute carrier family 9 member A3)
- ACR (acrosin)
- LCA10
- HLA-DRB4 (major histocompatibility complex, class II, DR beta 4)
- ESCO2 (establishment of sister chromatid cohesion N-acetyltransferase 2)
- SPSB1 (splA/ryanodine receptor domain and SOCS box containing 1)
- CLDN11 (claudin 11)
- CSN1S1 (casein alpha s1)
- HAX1 (HCLS1 associated protein X-1)
- SI (sucrase-isomaltase)
- NPR1 (natriuretic peptide receptor 1)
- EMP1 (epithelial membrane protein 1)
- TOX (thymocyte selection associated high mobility group box)
- CYP21A2 (cytochrome P450 family 21 subfamily A member 2)
- ANO1 (anoctamin 1)
- ALB (albumin)
- CXCL16 (C-X-C motif chemokine ligand 16)
- ALPG (alkaline phosphatase, germ cell)
- ALPP (alkaline phosphatase, placental)
- ALPL (alkaline phosphatase, biomineralization associated)
- TPI1 (triosephosphate isomerase 1)
- MYLK (myosin light chain kinase)
- CRP (C-reactive protein)
- CDSN (corneodesmosin)
- FUT2 (fucosyltransferase 2 (H blood group))
- COX5A (cytochrome c oxidase subunit 5A)
- RUNX3 (RUNX family transcription factor 3)
- CLDN1 (claudin 1)
- CLDN7 (claudin 7)

Set: acute diarrhea
A diarrhea that is of rapid onset and course characterized by frequent loose or liquid bowel movements. Acute diarrhea is a common cause of death in developing countries and the second most common cause of infant deaths worldwide. (Human Disease Ontology, DOID_0050140)
